Organism: Homo sapiens
Source: Enrichr library Rare Diseases GeneRIF Gene Lists
Set type: genes associated with a disease
Resource: https://www.ncbi.nlm.nih.gov/gene/about-generif

Genes (12):
NOS2, LPA, ADIPOQ, SOD3, PALB2, KCNH2, ANK2, CCDC80, NOS3, CHST14, SOD2, NSD1

Set: Sonoda syndrome
